microRNA set: alpha-methylacyl-CoA racemase activity (GO:0008111)
Species: Homo sapiens
Database: miEAA, GO Annotations indirect mature

microRNAs (7):
- hsa-miR-1183
- hsa-miR-1208
- hsa-miR-193b-3p
- hsa-miR-26a-5p
- hsa-miR-4705
- hsa-miR-6760-3p
- hsa-miR-759
